Set: Spinal Hemorrhage MP:0006054
Species: Mus musculus
Database: Enrichr library MGI Mammalian Phenotype Level 4 2024
Set type: genes associated with a phenotype
Resource: http://www.informatics.jax.org/

Genes (16):
- Adgra2 (adhesion G protein-coupled receptor A2)
- C1galt1 (core 1 synthase, glycoprotein-N-acetylgalactosamine 3-beta-galactosyltransferase, 1)
- C1galt1c1 (C1GALT1-specific chaperone 1)
- Cbfb (core binding factor beta)
- Clec1b (C-type lectin domain family 1, member b)
- Col1a1 (collagen, type I, alpha 1)
- Fbln1 (fibulin 1)
- Fli1 (Fli1 proto-oncogene, ETS transcription factor)
- Foxc2 (forkhead box C2)
- Fut8 (fucosyltransferase 8)
- Gne (glucosamine (UDP-N-acetyl)-2-epimerase/N-acetylmannosamine kinase)
- Psen1 (presenilin 1)
- Rala (Ras like proto-oncogene A)
- Runx1 (runt related transcription factor 1)
- Syk (spleen tyrosine kinase)
- Tfpi (tissue factor pathway inhibitor)
